positive regulation of neuroblast proliferation
Sus scrofa, Gene Ontology annotations

Any process that activates or increases the rate of neuroblast proliferation.

Identifier: GO:0002052
Synonyms: up regulation of neuroblast proliferation; up-regulation of neuroblast proliferation; upregulation of neuroblast proliferation
Parent terms: is a positive regulation of neurogenesis; is a regulation of neuroblast proliferation; is a positive regulation of neural precursor cell proliferation
Regulates: positively regulates neuroblast proliferation
Aspect: biological process
Evidence codes: IBA biological aspect of ancestor; IEA electronic annotation; ISS sequence or structural similarity

Genes annotated directly (2):
- SOX10 (SRY-box transcription factor 10): involved in, ISS
- DCT (dopachrome tautomerase): involved in, IBA

Genes annotated directly: involved in, IEA (5):
CTNNB1, DISC1, FZD3, KDM1A, SMARCD3
